Tylonycteris bat coronavirus HKU4: curated Gene Ontology annotations
Source: UniProt-GOA
Evidence codes: IDA direct assay; ISS sequence or structural similarity

cysteine-type deubiquitinase activity (molecular function, GO:0004843)
- 1a (Replicase polyprotein 1a): enables, ISS

methyltransferase cap1 activity (molecular function, GO:0004483)
- rep (Replicase polyprotein 1ab): enables, ISS

host cell cytoplasm (cellular component, GO:0030430)
- ORF4b (Non-structural protein ORF4b): located in, IDA PMID:24443473; located in, ISS
- rep: located in, ISS

host cell mitochondrion (cellular component, GO:0033650)
- 3b (Non-structural protein 3b): located in, ISS

host cell nucleus (cellular component, GO:0042025)
- ORF4b: located in, IDA PMID:24443473

symbiont-mediated suppression of host type I interferon-mediated signaling pathway (biological process, GO:0039502)
- ORF4b: involved in, IDA PMID:24443473
